Organism: Homo sapiens
Source: Harmonizome dataset HMDB Metabolites of Enzymes
Set type: metabolite
Association: protein-metabolite associations by manual literature curation
Measurement: association by literature curation

Genes (34):
- CEL (carboxyl ester lipase)
- APOE (apolipoprotein E)
- CPT2 (carnitine palmitoyltransferase 2)
- APOB (apolipoprotein B)
- LIPG (lipase G, endothelial type)
- PNLIPRP2 (pancreatic lipase related protein 2 (gene/pseudogene))
- CPT1B (carnitine palmitoyltransferase 1B)
- P4HB (prolyl 4-hydroxylase subunit beta)
- CES1 (carboxylesterase 1)
- PLB1 (phospholipase B1)
- CD36 (CD36 molecule (CD36 blood group))
- PNLIP (pancreatic lipase)
- PNLIPRP1 (pancreatic lipase related protein 1)
- LIPF (lipase F, gastric type)
- APOA1 (apolipoprotein A1)
- SLC27A1 (solute carrier family 27 member 1)
- APOC3 (apolipoprotein C3)
- DGAT2 (diacylglycerol O-acyltransferase 2)
- PNPLA3 (patatin like domain 3, 1-acylglycerol-3-phosphate O-acyltransferase)
- MOGAT3 (monoacylglycerol O-acyltransferase 3)
- LIPE (lipase E, hormone sensitive type)
- CPT1A (carnitine palmitoyltransferase 1A)
- APOA5 (apolipoprotein A5)
- PNPLA4 (patatin like domain 4, phospholipase and triacylglycerol lipase)
- MOGAT2 (monoacylglycerol O-acyltransferase 2)
- MTTP (microsomal triglyceride transfer protein)
- DGAT1 (diacylglycerol O-acyltransferase 1)
- APOA4 (apolipoprotein A4)
- MOGAT1 (monoacylglycerol O-acyltransferase 1)
- LIPC (lipase C, hepatic type)
- MGLL (monoglyceride lipase)
- CETP (cholesteryl ester transfer protein)
- LIPA (lipase A, lysosomal acid type)
- LPL (lipoprotein lipase)

Set: TG(16:0/20:3n6/22:5(7Z,10Z,13Z,16Z,19Z))
Link: http://www.hmdb.ca/metabolites/HMDB44358
